Organism: Mus musculus
Source: Enrichr library MGI Mammalian Phenotype 2017
Set type: genes associated with a phenotype

Genes (28):
Acvr2a, Cyp7b1, Ddx20, Drd2, Esr2, Fancl, Foxn1, Foxo3, Fshb, Fshr, Gabbr1, Gnrhr, Hmga2, Hoxa5, Il2rg, Insl5, Lepr, Mitf, Nhlh2, Ntf3, Pcsk6, Per1, Prl, Rora, Scd1,
Sirt1, Tac2, Tacr3

Gene set: MP:0001927 abnormal estrous cycle
